Gene set: HIV Transcription Elongation
Species: Homo sapiens
Database: Harmonizome dataset Reactome Pathways 2014
Link: http://www.reactome.org/PathwayBrowser/#/R-HSA-167169
Set type: pathway

Genes (42):
GTF2F1, NELFCD, ELOB, POLR2B, POLR2C, POLR2A, TCEA1, ELOC, POLR2F, POLR2I, SSRP1, CDK7, ERCC3, SUPT5H, NELFB, POLR2D, NELFA, NCBP1, POLR2L, GTF2H4, GTF2H2, NCBP2, GTF2H3, NELFE, POLR2K,
POLR2J, TAT, ERCC2, SUPT4H1, POLR2G, CCNH, ELL, CCNT1, GTF2H1, POLR2H, GTF2F2, POLR2E, MNAT1, CDK9, CTDP1, SUPT16H, ELOA
